Set: NCIH446
Species: Homo sapiens
Database: Harmonizome dataset DepMap CRISPR Gene Dependency
Description: Small Cell Lung Cancer cell line (Cancer Dependency Map)
Link: https://depmap.org/portal/cell_line/ACH-000800
Set type: cell line
Association: gene-cell line associations by sensitivity of cell line to gene knockdown
Measurement: relative cell proliferation

Genes (1154):
SPRY1, TIMM21, RNF150, TMEM132D, NAT1, USP51, BCLAF3, LRATD2, MTDH, SLC6A12, TNFRSF1B, USP2, MUC6, TFDP2, APOBEC3H, AK5, TPPP3, KY, KLRC3, GNG2, NFIB, OR51A2, COQ10A, HPS6, LAPTM4A,
SLC12A8, FAM228A, CCSER1, LAMB3, LRRC25, GABRP, SLC2A11, C19orf47, ZNF787, ME2, LRRN4, CAMK2D, STAC, TMEM214, ETFRF1, SETD7, ELK4, HTR3C, KRTAP5-2, ETHE1, IRX4, TUSC3, TCEAL1, DLK2, NSD1,
LRRC4B, EFNA1, EPYC, EFCAB5, SERTAD4, ZDHHC3, DCXR, AMH, ZNF705G, UBE4A, NOCT, ASB4, C1QTNF12, TTN, TAP1, MIGA1, ARHGDIG, PPP4R3B, SYCP3, ZNF831, SYT8, SLC4A11, PJVK, EGFLAM, LRAT,
FUNDC2, OR8B8, ALKBH7, SFT2D2, DNAH10, PRF1, CALHM6, MS4A7, TM4SF1, MSANTD2, FGF22, EIF2AK3, RAB30, IZUMO3, PLA2G6, LIPK, FOXO1, ATP8B3, TCF7L1, CAMK4, IRAK1, TMCC2, SCUBE3, HOXD4, CDK20,
FSTL4, FABP12, MXD1, PAQR9, UEVLD, S1PR5, ABHD17C, DUSP16, NOL4, FPR3, DPEP3, POLH, TCF20, NEMP2, DNAJC5B, CCDC13, PTPRT, SLC7A14, SH3GL3, C9orf50, PKP1, ABHD12B, PAFAH1B3, CFAP221, FSD2,
ZXDB, LRRC26, ASB10, NUAK2, RBM27, DAND5, HSPH1, OR8B2, ROBO4, ADCY4, GRIA3, RASA2, PAPSS2, ZCCHC12, MIA, UBXN2B, DNAL1, FAM110C, NABP1, CCDC38, IL1B, MCCC2, REEP1, LRIT1, TMEM200A,
CELF6, GNPTG, HLA-DPA1, ATF1, TPRG1L, FGF17, KCTD20, MARCHF7, ALPG, NAGPA, CLEC16A, ZNF319, GRP, ECHDC3, RNF223, ZNF616, MINPP1, ASTE1, TSSK4, TEP1, NRARP, F2R, ASCC1, SPEG, CYP21A2,
LIPN, ATCAY, SPATS1, AZU1, MCTP1, EPHA3, ADAM33, GPR45, ZNF75D, SHD, NRG2, IL7, PCMTD2, NPPC, COA1, KREMEN2, FOXN2, TPH2, FER1L6, CDK8, FOXE1, NNMT, SLC26A8, UCMA, BARX1,
C6orf89, S100A1, CERCAM, SGSM3, CAMK1D, TMEM38B, NEMF, OSBPL5, XKR7, TRPM8, MIF, DENND4B, NDRG1, TES, MFNG, FNDC11, PGLYRP4, H2BC1, FRG1, SLC16A13, SNX33, SH2D1B, MKNK1, C6orf141, TAPBPL,
CNNM1, CBL, JADE3, PRMT2IP, EFCAB11, CACFD1, RGS14, TMEM205, DCAF8, CTRL, SLC39A12, RAD18, WIF1, LTBP2, RAP2A, TCEA2, USP24, C11orf58, GPR84, VAMP8, NF2, CBX6, DNAJC30, HES3, SNX29,
VEGFD, ABCC8, SHISAL1, PLA1A, GLI3, ZCCHC4, RBP7, SOCS1, TNFAIP6, IFI44L, LRRC73, KCNIP1, MFAP3L, IFRD2, TBC1D24, FGF4, PRIMA1, NQO2, TBXA2R, PAEP, KDM5A, FOSL2, ACHE, SYDE2, ASB6,
AACS, ELFN1, EME2, ZNF776, ERCC6L2, MATK, AQP6, ROBO2, THAP3, FHDC1, PPM1L, PRKG1, SLC12A4, ZNF469, MB, ATF7IP2, FAXDC2, DACT3, B4GALT3, SCNN1D, GPR162, RIC3, VSTM2L, WASHC2A, DLX5,
OR2V2, HECW1, RAB4A, C11orf91, PTTG2, HYLS1, FREM2, EMSY, RAB12, DERA, TYW3, SLC22A7, PPP4R3A, TAS2R46, FBXL2, ZFP69B, C21orf140, TMEM239, CCNO, KLHDC10, PAQR3, PLA2G4D, LIMS2, TMIE, CZIB,
FKBP14, MIP, NR6A1, RHPN2, CDC14A, CD200R1, CAST, ADGRB3, POMGNT2, TBC1D2B, WNT5B, SLC10A3, SMOC1, ANP32E, CTRB2, AJAP1, EPHA7, CR1L, TNNC1, CASQ2, P4HTM, CBLN2, KLHL38, DPPA5, MS4A12,
ZNF784, LRRC36, PNPLA1, SCRG1, ZBTB47, SPATA19, TBC1D1, MOB2, SERP2, CCNT1, OR2A5, C1orf74, TMEM233, RNF26, IL17RC, FHL1, FILIP1, HDHD5, OR4D2, VMO1, RAB40B, PDK3, SDC3, PCDH20, CHRND,
NRN1, CHURC1, OR51B6, PCSK2, OTUD4, ARG2, ZNF181, ERAP2, TKTL2, KLC4, GRIN3B, CREBL2, EPCAM, SFTPB, UST, C1orf105, TMEM67, PACSIN1, ADRB2, MTUS1, MTMR11, LRRC71, NOS3, KLHL5, ITGA4,
CPNE5, TRAF1, KIF26B, RHOBTB1, KIAA1614, COPS9, ETV3L, TNS2, GRAMD1B, CEP170B, SLC5A11, MZF1, MAPK1IP1L, SMPX, ASZ1, PPP1R12B, HNRNPH2, ANKZF1, BBC3, SNAP25, PGBD2, IFNA10, GPR153, RIPPLY2, CCDC177,
ANKRD17, SGCA, SLC40A1, DNAJC5G, DCANP1, EIF1B, LYVE1, OR8D4, KBTBD7, AGPAT2, COXFA4L2, ITM2C, SPAG4, CD274, GSG1, MFSD1, MTRFR, NRL, TMEM121B, IL15RA, TMEM154, CSNK1D, PCDHB2, RILPL1, OR52M1,
CLDN11, ARHGEF12, ASF1A, RXFP4, SMPD1, MKLN1, PTGS1, HTR2C, JAM3, XPA, C2CD4C, VSTM1, NODAL, MOV10L1, TMCO4, IGDCC3, BCO2, IRS4, DYRK4, ZDHHC4, DHRS4, MAP3K20, ADAMTS16, BPNT1, NMB,
SYCN, PRR4, THEM5, RBP3, PPL, PCDHAC1, MC5R, PTPN18, FBXO9, KIFC3, TMEM185A, GDPD5, CDK5RAP2, ZBTB39, PAXX, WWP2, PAK5, KMT5C, ELMO1, GABARAPL2, LEPR, ALOXE3, GRK6, NPPA, CBARP,
MRAP, SPATA33, FICD, GPX8, TEKT2, FBXL8, MAT1A, TJP3, BPIFB1, HOXD13, IRX5, POLE4, MT1X, MGA, ISG20, ISOC2, CCN2, ZIK1, SPMIP6, COL20A1, LAP3, JAG1, EPM2A, CYP4F11, UPB1,
VPS9D1, ACE, EPB42, TAMALIN, PGAP6, GPLD1, KLHL34, IFNW1, RAVER1, PON1, RLN3, ALDH3A2, NIPSNAP3B, RPUSD3, BHLHE23, ARPIN, MINDY1, PZP, REX1BD, FEZ2, CDA, DVL1, NDUFA12, CAPN11, KIF9,
MSRB1, PLEKHA6, ZNF346, CRACD, ABCC12, ARMC1, TREX1, ASB1, ANGEL2, NT5C, PTK2B, NUDT12, CPNE2, ANKHD1, ESPN, ANXA9, DEPP1, NPC2, LBH, COBLL1, IRF2BP1, ZC2HC1A, CPB2, SRA1, RAB23,
STK39, LRSAM1, CPLANE2, GSTT2B, ASCL5, TRIM56, AP1G2, CATSPER2, TMEM17, CCDC33, PANX3, FAM181A, TAOK1, PKHD1L1, ERICH6, LRRC8D, CHD7, OR6C68, OR5I1, LRP2BP, TMEM229B, GH2, SPMAP2L, MTRF1, BMP2,
COX7A1, ADGRA3, LTB4R, ZPBP2, ARSJ, HPD, TEKT5, CCL14, MAJIN, PDE2A, APOC2, PALM3, ZACN, WHR1, EPS8L1, FBN3, ZNF785, CYP27B1, TRIM34, C1orf159, ZNF584, GPT, PLCE1, PELI3, CEP104,
NOTO, ILKAP, RAB13, CD164, ZNF470, TGFA, EGFL7, EZH1, DYNC2H1, ANKDD1B, GCM2, NCAN, BACH2, CHIC2, ZMYND10, WDR44, SLC9A7, PSPC1, WDR81, C10orf90, RCN2, FAM78A, ABI3BP, DPPA2, CDH24,
IGFN1, PARD6G, RGS11, DNMBP, RNF169, OR6S1, TREX2, SCAI, SLFNL1, TTC12, SWSAP1, MNS1, ZDHHC12, CRYGB, CYP4A22, PLPP7, NSUN3, ZUP1, ARPP19, GRM4, HS6ST2, NKG7, PDZD4, DAW1, GFUS,
HOXA11, NDUFA5, SLC16A1, TMEM254, P2RY14, SPART, MAB21L2, MISP, PLBD2, NLRP14, STX10, CFAP57, MIEF2, C2orf78, ZXDA, S100A2, PRDX2, PRDM14, ARHGEF15, AP1S3, SIGLEC10, DMPK, MAPKBP1, FUT6, TNK2,
SFXN5, C3orf62, DERL2, SETD3, AP4S1, PPFIBP1, DTNA, INPP4B, ATG16L2, NFYA, LTAP1, CORO1C, CAMK1, PITHD1, BOK, FYTTD1, DFFA, CLNK, EIF4ENIF1, LRRC45, GALE, TIGIT, FAIM2, TRIM65, IL15,
HAP1, NDUFS3, DPYSL2, MARCHF9, ZNF543, ZBTB45, RDH8, CACNG4, HSD17B1, MIER1, H1-0, TRAF3IP2, XBP1, TCL1B, ARID4B, ARHGEF2, PCGF5, DSG3, GRM3, C8orf74, MTRES1, COL3A1, TKFC, IFNA6, NDUFAF4,
TBX18, SELE, C5orf46, CSPP1, ARMCX1, TIMMDC1, MPND, CAPN3, LIPM, KREMEN1, CEACAM21, HAO1, ZSCAN29, IRF2BP2, ACKR3, PTPRG, PRKCB, SLC48A1, DSCC1, MPV17, MFSD11, IFT20, ECEL1, GJC1, PRCD,
SNX1, GSDMB, PCM1, ZNF160, OR5P3, OR52E8, ANKRA2, GLOD4, NXT2, C1orf56, MPHOSPH9, PSMC3IP, SLC39A5, KRT28, FBXO22, ZNF770, LITAF, EEA1, TOMM40L, TLCD1, HDIP1, CUBN, ZNG1A, SH3BP4, CHTF18,
ABL1, NDST3, LGALS7, PIK3C2B, SAMD15, KRT82, TSACC, TTLL4, SLC26A4, NUDT16L1, HILPDA, CLK3, GDPD4, DUSP19, ZNF428, STAC3, MYO18A, MYCBPAP, MAGEB4, SNX14, CEMIP, MIB2, KCNJ15, RIMS1, IL5,
CLSTN2, BRMS1L, NFATC4, UIMC1, CFAP263, BLTP3A, UCN, TRIM61, RTL8C, TDRD1, CELF5, KIAA0930, ZNF511, SMUG1, MPDZ, CBFA2T3, CLPX, SLC16A9, C8orf34, E2F3, UBASH3B, STPG1, SOX12, RAC3, ACVR1C,
SETD1B, METTL13, TRIM45, DEFB132, FAM222A, TAAR6, POLE3, SLC30A9, CEACAM5, MELK, LACRT, ATXN3, VEGFA, SIGLEC6, SHPK, SLC34A3, UBL4B, PRCP, PPTC7, NUB1, SERPINB10, FMNL2, CERS4, CFAP107, PGAM5,
ZSCAN5A, ABCG8, STOML2, MCHR1, ALKBH2, INSL6, GCDH, HELT, MTM1, ZDHHC8, MYBPHL, SLC11A1, PSMD10, TMEM167B, PICK1, SFXN1, MTMR12, PPIP5K1, NMRK2, ZKSCAN4, MRAS, PEMT, SLC25A27, HGFAC, CD48,
KLK6, UBE2Q1, TRMT10B, EPC2, HIP1R, LHX6, TANC2, SCUBE2, RGMA, ZNF324, C18orf54, DTD1, D2HGDH, CHKB, TOR3A, HTR2A, FBF1, RAB38, CCN6, WFDC9, OR8G5, NPBWR2, KANK1, OR1A2, NHLRC3,
TRPC1, ARMC6, PRSS12, PPP1R3E, PTK7, TBCEL, NDUFAF2, RSAD1, PDGFD, HRAS, MRPL54, ANKRD45, C1QL3, LACTB, ESPNL, RGS2, TBC1D10A, PRKCH, KRTAP22-1, RET, GPR12, NDUFA7, MOG, SENP8, JPH4,
RPRML, CLSTN1, AZI2, REC8, SPEM1, PPM1F, NAA30, NR2F6, NUDT6, KCTD18, GRIN2B, CYBRD1, TMEM131L, DAP, C8orf58, ARHGEF16, L3MBTL1, UGT1A1, HIPK1, PTMS, FAM234A, THSD4, TTC23L, BCAP31, ACO1,
SPTAN1, ATF6B, CNNM3, TRIM62, TCP11, MAMDC4, OSGEPL1, SYT11, ARHGEF1, DTHD1, CRHR2, C5orf47, SEPTIN2, ARMH1, OR6X1, USH1C, CLDN6, CDK18, GM2A, SERHL2, HP1BP3, PRR7, SPOCK1, DNAJC10, CACNA1H,
SLC31A2, DCUN1D3, CREG1, IFT43, MORC4, RBM7, SIGLEC11, PHF23, PRELID2, HSPA12A, PATZ1, ODAD3, NBEAL1, SLC24A4, R3HDM2, GLS2, ACVR2A, HOXC5, CD6, TMEM242, SLC45A1, PDE6D, VGLL1, OPN4, EHD2,
TRIM69, BLTP2, DQX1, TUBA1A, NDNF, ZFPM1, TBC1D31, SUSD2, PTDSS1, DRAM1, MYO1E, CTCFL, GNRH1, SETD6, NGRN, CAMK2N1, GPR151, HNRNPA0, ASCC3, DNER, GRAP2, TUBB1, PCYOX1L, IL22RA1, TTYH1,
CACNA2D3, NOS1, SCAMP4, NLRP5, PANK4, GPR132, TEPSIN, ARHGEF28, DZANK1, ZBTB18, P3H4, AKR1C2, HMHB1, GAMT, OR1Q1, KIRREL2, RTL9, SLC39A8, HSPBAP1, JRKL, FSHB, RHOB, CCL11, RAD52, NXPH3,
CRYBA1, GLRX3, CIRBP, PALLD, ZBTB33, DIRAS1, PTK6, RIN3, TUBA8, TEX14, SPRY4, LONRF3, WSCD2, MPV17L2, SMIM9, TATDN3, CTLA4, LCAT, TRAPPC10, USP19, JAK3, FBXO43, SPTLC3, RGS4, DNPH1,
SSMEM1, OSBPL1A, PLEKHG7, RNF151, SLC25A18, MEGF11, OLIG2, VPS4B, KLHDC7A, PSD2, CCNP, UNKL, VPS36, C14orf119, MRPL19, SACK1A, EDN1, MT1M, STC2, COL6A3, TMEM126A, RBP4, MYO1D, LCMT2, OPN3,
C8A, CCDC184, AVIL, JUND, ABHD18, ADGRG3, TOR1AIP2, LHX1, NT5E, CHD5, TRIP4, FCRLA, MEIS1, ZNF639, GARIN1B, MEP1A, GAD2, ZFHX3, GUCY2F, CENPX, RPE65, CA5B, INHBE, GLIPR1, CDK14,
MSTN, MT2A, VPS13C, METTL23
